Structure: VD4
Species: Caenorhabditis elegans
Database: Alliance of Genome Resources curated wild-type expression
Description: Ventral cord motor neuron, innervates ventral body muscles, probably reciprocal inhibitor
Identifier: WBbt:0004603
Parent terms: is a ventral cord neuron; is a VD neuron

Genes expressed here (35):
- alr-1 (Homeobox ARX homolog alr-1): (L4 larva Ce, in situ reporter) PMID:32814896
- ced-10 (Ras-related protein ced-10): (Nematoda Life Stage, in situ reporter) PMID:11714673
- ceh-100 (Homeobox domain-containing protein): (L4 larva Ce, expression assay) PMID:32814896
- ceh-13 (Homeobox protein ceh-13): (L4 larva Ce, in situ reporter) PMID:32814896
- ceh-18 (Homeobox protein ceh-18;POU domain protein): (L4 larva Ce, in situ reporter) PMID:32814896
- ceh-20 (Homeobox protein ceh-20): (L4 larva Ce, expression assay) PMID:32814896
- ceh-21 (Homeobox protein ceh-21): (L4 larva Ce, in situ reporter) PMID:32814896
- ceh-30 (Homeobox protein ceh-30): (L4 larva Ce, in situ reporter) PMID:32814896
- ceh-38 (Homeobox protein ceh-38;One cut domain family member): (L4 larva Ce, in situ reporter) PMID:32814896
- ceh-39 (Homeobox protein ceh-39): (L4 larva Ce, in situ reporter) PMID:32814896
- ceh-41 (Homeobox domain-containing protein): (L4 larva Ce, in situ reporter) PMID:32814896
- ceh-44 (Homeobox protein cut-like ceh-44): (L4 larva Ce, expression assay) PMID:32814896
- ceh-48 (One cut domain family member): (L4 larva Ce, in situ reporter) PMID:32814896
- ceh-58 (Homeobox domain-containing protein): (L4 larva Ce, expression assay) PMID:32814896
- ceh-74 (Homeobox domain-containing protein): (L4 larva Ce, in situ reporter) PMID:32814896
- ceh-82 (Homeobox domain-containing protein): (L4 larva Ce, in situ reporter) PMID:32814896
- ceh-88 (Homeobox domain-containing protein): (L4 larva Ce, in situ reporter) PMID:32814896
- ceh-89 (Homeodomain-only protein): (L4 larva Ce, expression assay) PMID:32814896
- dop-3 (Dopamine receptor 3): (Nematoda Life Stage, in situ reporter) PMID:33378642
- dve-1 (Homeobox protein dve-1): (L4 larva Ce, in situ reporter) PMID:32814896
- flp-3 (TPLGTMRF-amide): (dauer larva Ce, in situ reporter) PMID:33378642
- ina-1 (Integrin alpha ina-1): (L4 larva Ce, in situ reporter) PMID:31461926
- kin-20 (Casein kinase I isoform delta): (L1 larva Ce, in situ reporter) PMID:31910362; (L2 larva Ce, in situ reporter) PMID:31910362
- lin-39 (Homeobox protein lin-39): (L4 larva Ce, in situ reporter) PMID:32814896; (Nematoda Life Stage, expression assay) PMID:31902393; 1 more
- lin-41 (Protein lin-41): (Nematoda Life Stage, expression assay) PMID:35622497
- mab-5 (Homeobox protein mab-5): (L4 larva Ce, in situ reporter) PMID:32814896; (Nematoda Life Stage, in situ reporter) PMID:35226663
- npr-1 (Neuropeptide receptor npr-1): (Nematoda Life Stage, in situ reporter) PMID:11896167
- nsy-7 (Transcription factor nsy-7): (L4 larva Ce, in situ reporter) PMID:32814896
- unc-25 (Glutamate decarboxylase;Glutamate decarboxylase 1): (Nematoda Life Stage, in situ reporter) PMID:33378642; (Nematoda Life Stage, in situ reporter) PMID:9880574; 2 more
- unc-30 (Homeobox domain-containing protein;Homeobox protein unc-30): (L4 larva Ce, in situ reporter) PMID:32814896; (Nematoda Life Stage, expression assay) PMID:31902393
- unc-46 (Lysosome-associated membrane glycoprotein 5): (Nematoda Life Stage, in situ reporter) PMID:27740909; (Nematoda Life Stage, in situ reporter) PMID:33378642
- unc-47 (Vesicular GABA transporter): (Nematoda Life Stage, in situ reporter) PMID:10414952; (Nematoda Life Stage, in situ reporter) PMID:9349821; 1 more
- unc-55 (Nuclear hormone receptor unc-55): (Nematoda Life Stage, in situ reporter) PMID:23376536
- unc-62 (Homeobox protein unc-62): (L4 larva Ce, in situ reporter) PMID:32814896
- zag-1 (Zinc finger E-box-binding homeobox protein zag-1): (L4 larva Ce, in situ reporter) PMID:32814896
